Organism: Mus musculus
Source: TFLink, small- and large-scale evidence (part 3 of 5)

Targets, continued:
Igf2bp3, Igf2r, Igfbp2, Igfbp3, Igfbp4, Igfbp5, Igfbp6, Igfbp7, Igfbpl1, Igfn1, Ighd, Ighd1-1, Ighg1, Ighm, Ighmbp2, Ighv1-52, Ighv1-53, Ighv1-55, Ighv1-61, Ighv1-62-3, Ighv1-64, Ighv1-67, Ighv1-69, Ighv1-74, Ighv2-2,
Ighv5-16, Ighv8-2, Ighv8-8, Igkc, Igkv1-110, Igkv1-117, Igkv1-135, Igkv1-35, Igkv1-88, Igkv10-95, Igkv10-96, Igkv11-125, Igkv12-44, Igkv12-46, Igkv14-100, Igkv14-111, Igkv14-126, Igkv14-130, Igkv15-103, Igkv19-93, Igkv2-109, Igkv2-112, Igkv2-137, Igkv3-7, Igkv4-80,
Igkv4-81, Igkv5-48, Igkv7-33, Igkv8-18, Igkv8-19, Igkv8-24, Igkv8-28, Igkv8-30, Igkv8-34, Igkv9-120, Igkv9-123, Iglc2, Iglc3, Iglj1, Iglj2, Iglj3, Iglj3p, Iglj4, Iglon5, Iglv1, Iglv3, Igsf1, Igsf10, Igsf11, Igsf3,
Igsf6, Igsf8, Igsf9, Igsf9b, Igtp, Ik, Ikbip, Ikbkb, Ikbke, Ikbkg, Ikzf2, Ikzf3, Ikzf4, Ikzf5, Il10, Il10ra, Il10rb, Il11ra1, Il12a, Il12b, Il12rb1, Il12rb2, Il13ra1, Il15ra, Il16,
Il17c, Il17d, Il17ra, Il17rd, Il18bp, Il18r1, Il18rap, Il1b, Il1r1, Il1r2, Il1rap, Il1rapl1, Il1rapl2, Il1rl2, Il1rn, Il20ra, Il20rb, Il21, Il21r, Il23a, Il24, Il27, Il27ra, Il2ra, Il2rb,
Il2rg, Il33, Il34, Il3ra, Il4, Il4i1, Il4ra, Il5, Il6, Il6ra, Il6st, Il7, Il9r, Ildr1, Ildr2, Ilf2, Ilf3, Ilk, Ilkap, Ilrun, Immp1l, Immp2l, Immt, Imp3, Imp4,
Impa1, Impa2, Impact, Impdh1, Impdh2, Inafm1, Inafm2, Inava, Inca1, Incenp, Inf2, Ing1, Ing2, Ing3, Ing4, Ing5, Inhbb, Inhbe, Inhca, Inip, Inka1, Inka2, Ino80, Ino80b, Ino80c,
Ino80d, Ino80e, Inpp1, Inpp4a, Inpp4b, Inpp5a, Inpp5b, Inpp5d, Inpp5e, Inpp5f, Inpp5k, Inppl1, Insc, Insig1, Insig2, Insl3, Insl6, Insm1, Insr, Insrr, Insyn1, Insyn2a, Insyn2b, Ints1, Ints10,
Ints11, Ints12, Ints13, Ints14, Ints2, Ints3, Ints4, Ints5, Ints6, Ints6l, Ints7, Ints8, Ints9, Intu, Invs, Ip6k1, Ip6k2, Ipcef1, Ipmk, Ipo11, Ipo13, Ipo4, Ipo5, Ipo7, Ipo8,
Ipo9, Ipp, Ippk, Iqank1, Iqcb1, Iqcc, Iqce, Iqcg, Iqch, Iqck, Iqgap1, Iqgap2, Iqgap3, Iqsec1, Iqsec2, Iqub, Irag1, Irag2, Irak1, Irak1bp1, Irak2, Irak3, Irak4, Ireb2, Irf1,
Irf2, Irf2bp1, Irf2bp2, Irf2bpl, Irf3, Irf4, Irf5, Irf6, Irf7, Irf8, Irf9, Irgm1, Irgm2, Irgq, Irs1, Irs2, Irx1, Irx2, Irx6, Isca1, Isca2, Iscu, Isg15, Isg20, Isg20l2,
Isl2, Islr2, Ism1, Ism2, Isoc1, Isoc2a, Isoc2b, Ist1, Isy1, Isyna1, Itch, Itfg1, Itfg2, Itga1, Itga10, Itga11, Itga2, Itga2b, Itga3, Itga4, Itga5, Itga6, Itga7, Itga8, Itga9,
Itgal, Itgam, Itgav, Itgax, Itgb1, Itgb1bp1, Itgb1bp2, Itgb2, Itgb3, Itgb3bp, Itgb4, Itgb5, Itgb7, Itgb8, Itgbl1, Itih1, Itih3, Itih5, Itln1, Itm2b, Itm2c, Itpa, Itpk1, Itpka, Itpkb,
Itpkc, Itpr1, Itpr2, Itpr3, Itprid2, Itprip, Itpripl1, Itpripl2, Itsn1, Itsn2, Ivd, Ivl, Ivns1abp, Iws1, Izumo1, Izumo1r, Izumo2, Izumo4, Jade1, Jade2, Jade3, Jag1, Jag2, Jagn1, Jak1,
Jak2, Jak3, Jakmip1, Jakmip2, Jam2, Jam3, Jaml, Jarid2, Jazf1, Jcad, Jdp2, Jhy, Jkamp, Jmjd1c, Jmjd4, Jmjd6, Jmjd7, Jmjd8, Jmy, Josd1, Josd2, Jph1, Jph2, Jpt1, Jpt2,
Jrk, Jrkl, Jtb, Jun, Junb, Jund, Jup, Kalrn, Kank1, Kank2, Kank3, Kansl1, Kansl1l, Kansl2, Kansl3, Kantr, Kars1, Kash5, Kat14, Kat2a, Kat2b, Kat5, Kat6a, Kat6b, Kat7,
Kat8, Katna1, Katnal1, Katnal2, Katnb1, Katnbl1, Katnip, Kazald1, Kazn, Kbtbd11, Kbtbd12, Kbtbd2, Kbtbd3, Kbtbd4, Kbtbd6, Kbtbd7, Kbtbd8, Kcmf1, Kcna2, Kcna3, Kcna4, Kcna6, Kcna7, Kcnab1, Kcnab2,
Kcnab3, Kcnb1, Kcnb2, Kcnc1, Kcnc3, Kcnc4, Kcnd1, Kcnd3, Kcne3, Kcng2, Kcng3, Kcng4, Kcnh1, Kcnh2, Kcnh3, Kcnh4, Kcnh6, Kcnh7, Kcnh8, Kcnip1, Kcnip2, Kcnip3, Kcnip4, Kcnj10, Kcnj11,
Kcnj16, Kcnj2, Kcnj4, Kcnj6, Kcnj8, Kcnk10, Kcnk12, Kcnk13, Kcnk15, Kcnk2, Kcnk3, Kcnk5, Kcnk6, Kcnk7, Kcnma1, Kcnmb4, Kcnn1, Kcnn2, Kcnn3, Kcnn4, Kcnq1, Kcnq2, Kcnq3, Kcnq4, Kcnq5,
Kcnrg, Kcns1, Kcns2, Kcnt1, Kcnt2, Kcnv1, Kcp, Kctd1, Kctd10, Kctd11, Kctd12, Kctd13, Kctd14, Kctd15, Kctd17, Kctd18, Kctd19, Kctd2, Kctd20, Kctd21, Kctd3, Kctd4, Kctd5, Kctd6, Kctd7,
Kctd8, Kctd9, Kdelr1, Kdelr2, Kdelr3, Kdf1, Kdg4, Kdm1a, Kdm1b, Kdm2b, Kdm3a, Kdm3b, Kdm4a, Kdm4b, Kdm4c, Kdm4d, Kdm5a, Kdm5b, Kdm5c, Kdm5d, Kdm6a, Kdm6b, Kdm7a, Kdm8, Kdr,
Kdsr, Keap1, Khdc4, Khdrbs1, Khdrbs2, Khdrbs3, Khk, Khnyn, Khsrp, Kiaa0100, Kiaa0895, Kiaa1522, Kidins220, Kif11, Kif13a, Kif13b, Kif14, Kif15, Kif16b, Kif17, Kif18a, Kif18b, Kif19a, Kif1b, Kif1c,
Kif20a, Kif20b, Kif21a, Kif21b, Kif22, Kif23, Kif24, Kif26a, Kif26b, Kif2a, Kif2c, Kif3a, Kif3b, Kif3c, Kif5a, Kif5b, Kif5c, Kif6, Kif7, Kif9, Kifap3, Kifbp, Kifc1, Kifc2, Kifc3,
Kifc5b, Kin, Kirrel1, Kirrel2, Kirrel3, Kiss1r, Kit, Kiz, Kl, Klc1, Klc2, Klc3, Klc4, Klf10, Klf11, Klf13, Klf14, Klf16, Klf17, Klf2, Klf3, Klf4, Klf5, Klf7, Klf8,
Klf9, Klhdc1, Klhdc10, Klhdc2, Klhdc3, Klhdc4, Klhdc8b, Klhdc9, Klhl10, Klhl11, Klhl12, Klhl13, Klhl14, Klhl15, Klhl17, Klhl18, Klhl2, Klhl20, Klhl21, Klhl22, Klhl23, Klhl24, Klhl25, Klhl26, Klhl28,
Klhl3, Klhl31, Klhl32, Klhl33, Klhl34, Klhl35, Klhl36, Klhl42, Klhl5, Klhl6, Klhl7, Klhl8, Klhl9, Klk1, Klk10, Klk4, Klk8, Klra1, Klra17, Klra2, Klrb1, Klrb1c, Klrg2, Kmo, Kmt2a,
Kmt2b, Kmt2d, Kmt2e, Kmt5a, Kmt5b, Kmt5c, Kndc1, Knl1, Knop1, Knstrn, Kntc1, Kpna1, Kpna2, Kpna3, Kpna4, Kpna6, Kpna7, Kpnb1, Kptn, Krabd3, Krabd5, Kras, Krcc1, Kremen1, Kremen2,
Kri1, Krit1, Krr1, Krt10, Krt13, Krt18, Krt222, Krt23, Krt27, Krt7, Krt8, Krt86, Krt87, Krtap13-21, Krtap5-21, Krtcap2, Krtcap3, Ksr1, Ksr2, Kti12, Ktn1, Kxd1, Ky, Kyat1, Kyat3,
Kynu, L1cam, L1td1, L2hgdh, L3hypdh, L3mbtl2, L3mbtl3, Lacc1, Lactb, Lactb2, Lactbl1, Lad1, Lag3, Lage3, Lair1, Lama1, Lama3, Lama4, Lama5, Lamb1, Lamb2, Lamb3, Lamc1, Lamc2, Lamc3,
Lamp1, Lamp2, Lamp5, Lamtor1, Lamtor2, Lamtor3, Lamtor4, Lamtor5, Lancl1, Lancl2, Lap3, Laptm4a, Laptm4b, Laptm5, Large1, Large2, Larp1, Larp1b, Larp4, Larp4b, Larp7, Lars1, Lars2, Las1l, Lasp1,
Lat, Lat2, Lats1, Lats2, Lax1, Layn, Lbh, Lbhd1, Lbp, Lbr, Lbx1, Lca5, Lca5l, Lce6a, Lck, Lclat1, Lcmt1, Lcmt2, Lcn2, Lcor, Lcorl, Lcp1, Lcp2, Lct, Lctl,
Ldaf1, Ldah, Ldb1, Ldha, Ldhal6b, Ldhb, Ldlr, Ldlrad3, Ldlrad4, Ldlrap1, Leap2, Lef1, Lefty1, Lekr1, Lemd1, Lemd2, Lemd3, Leng1, Leng8, Leng9, Leo1, Leprot, Leprotl1, Letm1, Letm2,
Letmd1, Lfng, Lgals1, Lgals3, Lgals3bp, Lgals7, Lgals8, Lgals9, Lgalsl, Lgi1, Lgi4, Lgmn, Lgr4, Lgr5, Lgr6, Lgsn, Lhb, Lhfpl2, Lhfpl4, Lhfpl5, Lhfpl7, Lhpp, Lhx1, Lhx2, Lhx3,
Lhx4, Lhx6, Lhx9, Lias, Liat1, Lif, Lifr, Lig1, Lig3, Lig4, Lilra6, Lima1, Limch1, Limd1, Limd2, Lime1, Limk1, Limk2, Lims1, Lims2, Lin28a, Lin28b, Lin37, Lin52, Lin54,
Lin7b, Lin7c, Lin9, Lingo1, Lingo2, Lingo3, Lins1, Lipa, Lipe, Lipg, Liph, Lipm, Lipn, Lipt1, Lipt2, Litaf, Lix1, Lix1l, Llgl1, Llgl2, Llph, Lman1, Lman1l, Lman2, Lman2l,
Lmbr1, Lmbr1l, Lmbrd1, Lmbrd2, Lmcd1, Lmf1, Lmf2, Lmln, Lmna, Lmnb1, Lmnb2, Lmntd1, Lmo1, Lmo2, Lmo4, Lmo7, Lmod1, Lmtk2, Lmtk3, Lnpep, Lnpk, Lnx2, Lonp1, Lonp2, Lonrf1,
Lonrf3, Lox, Loxl3, Loxl4, Lpar1, Lpar2, Lpar3, Lpar4, Lpar6, Lpcat1, Lpcat2, Lpcat3, Lpcat4, Lpgat1, Lpin1, Lpin2, Lpin3, Lpo, Lpp, Lpxn, Lratd1, Lratd2, Lrba, Lrch1, Lrch3,
Lrch4, Lrfn1, Lrfn2, Lrfn3, Lrfn4, Lrguk, Lrif1, Lrig1, Lrig2, Lrig3, Lrmda, Lrp1, Lrp10, Lrp11, Lrp12, Lrp2, Lrp2bp, Lrp3, Lrp4, Lrp5, Lrp6, Lrp8, Lrpap1, Lrpprc, Lrr1,
Lrrc1, Lrrc10, Lrrc10b, Lrrc14, Lrrc15, Lrrc18, Lrrc2, Lrrc20, Lrrc23, Lrrc24, Lrrc27, Lrrc28, Lrrc3, Lrrc31, Lrrc32, Lrrc34, Lrrc36, Lrrc3b, Lrrc3c, Lrrc4, Lrrc40, Lrrc41, Lrrc42, Lrrc45, Lrrc46,
Lrrc47, Lrrc49, Lrrc51, Lrrc52, Lrrc56, Lrrc57, Lrrc58, Lrrc59, Lrrc61, Lrrc63, Lrrc66, Lrrc7, Lrrc71, Lrrc73, Lrrc74b, Lrrc75a, Lrrc78, Lrrc8a, Lrrc8b, Lrrc8c, Lrrc8d, Lrrc8e, Lrrc9, Lrrcc1, Lrrd1,
Lrrfip1, Lrrfip2, Lrriq1, Lrriq3, Lrriq4, Lrrk1, Lrrk2, Lrrn1, Lrrn3, Lrrn4, Lrrn4cl, Lrrtm2, Lrrtm3, Lrsam1, Lrwd1, Lsamp, Lsg1, Lsm1, Lsm10, Lsm11, Lsm12, Lsm14a, Lsm14b, Lsm2, Lsm3,
Lsm4, Lsm5, Lsm6, Lsm7, Lsm8, Lsmem1, Lsp1, Lsr, Lss, Lst1, Lta, Lta4h, Ltb, Ltb4r2, Ltbp1, Ltbp2, Ltbp4, Ltbr, Ltf, Ltk, Ltn1, LTO1, Ltv1, Luc7l, Luc7l2,
Luc7l3, Lurap1, Luzp1, Lxn, Ly6a, Ly6c2, Ly6d, Ly6e, Ly6g5b, Ly6g6c, Ly6g6d, Ly6g6e, Ly6k, Ly6m, Ly75, Ly86, Ly9, Ly96, Lyar, Lyg1, Lyl1, Lyn, Lynx1, Lypd1, Lypd11,
Lypd6, Lypd6b, Lypla1, Lypla2, Lyplal1, Lyrm1, Lyrm2, Lyrm4, Lyrm7, Lyrm9, Lyset, Lysmd1, Lysmd2, Lysmd3, Lysmd4, Lyst, Lyz2, Lyzl4, Lyzl6, Lzic, Lztfl1, Lztr1, Lzts1, Lzts2, Lzts3,
M1ap, M6pr, Mab21l2, Mab21l3, Macf1, Macir, Maco1, Macrod1, Macrod2, Macroh2a1, Macroh2a2, Mad1l1, Mad2l1, Mad2l1bp, Mad2l2, Madcam1, Madd, Maea, Maf, Maf1, Mafa, Mafb, Maff, Mafg, Mafk,
Mageb16, Mageb3, Maged1, Maged2, Magee1, Mageh1, Magel2, Magi1, Magi2, Magi3, Magoh, Magohb, Magt1, Maip1, Mak, Mak16, Malsu1, Malt1, Mamdc4, Maml1, Maml2, Maml3, Mamld1, Mamstr, Man1a,
Man1a2, Man1b1, Man1c1, Man2a1, Man2a2, Man2b1, Man2b2, Man2c1, Manba, Manbal, Manea, Maneal, Manf, Maoa, Map10, Map1a, Map1b, Map1lc3a, Map1lc3b, Map1s, Map2, Map2k1, Map2k2, Map2k3, Map2k4,
Map2k5, Map2k6, Map2k7, Map3k1, Map3k10, Map3k11, Map3k12, Map3k14, Map3k15, Map3k2, Map3k20, Map3k3, Map3k4, Map3k5, Map3k6, Map3k7, Map3k8, Map3k9, Map4, Map4k1, Map4k2, Map4k3, Map4k4, Map4k5, Map6,
Map6d1, Map7, Map7d1, Map7d2, Map9, Mapda, Mapk1, Mapk10, Mapk11, Mapk12, Mapk14, Mapk1ip1, Mapk1ip1l, Mapk3, Mapk4, Mapk6, Mapk7, Mapk8, Mapk8ip1, Mapk8ip2, Mapk8ip3, Mapk9, Mapkap1, Mapkapk2, Mapkapk3,
Mapkapk5, Mapkbp1, Mapre1, Mapre2, Mapre3, Mapt, Marchf1, Marchf11, Marchf2, Marchf3, Marchf4, Marchf5, Marchf6, Marchf7, Marchf8, Marchf9, Marcks, Marcksl1, Marf1, Mark2, Mark3, Mark4, Mars1, Mars2, Marveld2,
Marveld3, Mas1, Maskbp3, Masp2, Mast1, Mast2, Mast3, Mast4, Mastl, Mat2a, Mat2b, Matcap1, Matk, Matn3, Matn4, Matr3, Mau2, Mavs, Max, Mb21d2, Mbd2, Mbd3, Mbd3l2, Mbd4, Mbd5,
Mbd6, Mbip, Mblac2, Mbnl1, Mbnl2, Mbnl3, Mboat1, Mboat2, Mboat7, Mbp, Mbtd1, Mbtps1, Mbtps2, Mc1r, Mc3r, Mc5r, Mcam, Mcat, Mcc, Mccc1, Mccc2, Mcee, Mcemp1, Mcf2, Mcf2l,
Mcfd2, Mcidas, Mcl1, Mcm10, Mcm2, Mcm3, Mcm3ap, Mcm4, Mcm6, Mcm7, Mcm8, Mcm9, Mcmbp, Mcmdc2, Mcoln1, Mcoln2, Mcoln3, Mcph1, Mcpt8, Mcrip1, Mcrip2, Mcrs1, Mctp1, Mctp2, Mcts1,
Mcts2, Mcu, Mcub, Mcur1, Mdc1, Mdfi, Mdfic, Mdga1, Mdga2, Mdh1, Mdh1b, Mdh2, Mdk, Mdm2, Mdm4, Mdn1, Mdp1, Me1, Me2, Me3, Mea1, Meaf6, Meak7, Mecom, Mecp2,
Mecr, Med1, Med10, Med11, Med12, Med12l, Med13, Med13l, Med14, Med16, Med17, Med18, Med19, Med20, Med21, Med22, Med24, Med25, Med26, Med27, Med28, Med29, Med30, Med31, Med4,
Med6, Med7, Med8, Med9, Mef2a, Mef2b, Mef2c, Mef2d, Mefv, Megf10, Megf11, Megf8, Megf9, Mei4, Meig1, Meiob, Meiosin, Meis1, Meis2, Meis3, Melk, Meltf, Memo1, Men1, Mep1b,
Mepce, Mertk, Mesd, Mest, Met, Metap1, Metap1d, Metap2, Metrn, Metrnl, Mettl1, Mettl13, Mettl14, Mettl15, Mettl16, Mettl17, Mettl18, Mettl2, Mettl21a, Mettl22, Mettl23, Mettl25, Mettl25b, Mettl26, Mettl27,
Mettl28, Mettl3, Mettl4, Mettl5, Mettl6, Mettl8, Mettl9, Mex3a, Mex3b, Mex3c, Mex3d, Mfap1a, Mfap1b, Mfap3, Mfap3l, Mfap5, Mff, Mfge8, Mfhas1, Mfn1, Mfn2, Mfng, Mfrp, Mfsd1, Mfsd11,
Mfsd12, Mfsd2a, Mfsd2b, Mfsd6, Mfsd6l, Mfsd8, Mga, Mgam, Mgarp, Mgat1, Mgat2, Mgat4a, Mgat4b, Mgat4c, Mgat5, Mgat5b, Mgll, Mgme1, Mgmt, Mgrn1, Mgst1, Mgst2, Mgst3, Mia, Mia2,
Mia3, Mib1, Mib2, Mical1, Mical2, Mical3, Micall2, Micos10, Micos13, Micu1, Micu2, Micu3, Mid1, Mid1ip1, Mideas, Midn, Mief1, Mief2, Mien1, Mier1, Mier2, Mier3, Mif, Mif4gd, Miga1,
Miga2, Miip, Milr1, Mims1, Mims2, Minar1, Mindy1, Mindy2, Mindy3, Mindy4, Mink1, Minpp1, Mios, Mip, Mipep, Mipol1, Mis12, Mis18a, Mis18bp1, Misp, Misp3, Mitd1, Mitf, Mix23, Mki67,
Mkks, Mkln1, Mknk1, Mknk2, Mkrn1, Mkrn2, Mkrn3, Mks1, Mkx, Mlec, Mlf1, Mlf2, Mlh1, Mlh3, Mlip, Mlkl, Mllt1, Mllt10, Mllt11, Mllt3, Mllt6, Mlst8, Mlx, Mlxip, Mlxipl,
Mlycd, Mmaa, Mmab, Mmachc, Mmadhc, Mmd, Mme, Mmgt1, Mmgt2, Mmp10, Mmp11, Mmp14, Mmp15, Mmp16, Mmp17, Mmp2, Mmp23, Mmp25, Mmp28, Mmp8, Mmp9, Mms19, Mms22l, Mmut, Mn1,
Mnat1, Mnd1, Mndal, Mnmip1, Mns1, Mnt, Mnx1, Moap1, Mob1a, Mob1b, Mob2, Mob3a, Mob3b, Mob3c, Mob4, Mobp, Mocos, Mocs1, Mocs2, Mocs3, Mog, Mogat1, Mogat2, Mogs, Mok,
Mon1a, Mon1b, Mon2, Morc1, Morc2a, Morc3, Morf4l1, Morf4l2, Morn1, Morn2, Morn3, Morn4, Morn5, Mosmo, Mospd1, Mospd2, Mospd3, Mov10, Moxd1, Mpc1, Mpc2, Mpdu1, Mpeg1, Mpg, Mphosph10,
Mphosph6, Mphosph8, Mphosph9, Mpi, Mplkip, Mpnd, Mpo, Mpp1, Mpp2, Mpp3, Mpp4, Mpp7, Mppe1, Mpped1, Mpped2, Mprip, Mpst, Mpv17, Mpv17l, Mpv17l2, Mpz, Mpzl1, Mpzl3, Mrap2, Mras,
Mrc2, Mre11a, Mreg, Mrfap1, Mrgbp, Mrgpra6, Mrgpre, Mrgprf, Mri1, Mrm1, Mrm2, Mrm3, Mrnip, Mro, Mroh1, Mroh2a, Mroh6, Mroh7, Mroh8, Mrpl1, Mrpl10, Mrpl11, Mrpl12, Mrpl13, Mrpl14,
Mrpl15, Mrpl16, Mrpl17, Mrpl18, Mrpl19, Mrpl2, Mrpl20, Mrpl21, Mrpl22, Mrpl23, Mrpl24, Mrpl27, Mrpl28, Mrpl3, Mrpl30, Mrpl32, Mrpl33, Mrpl34, Mrpl35, Mrpl36, Mrpl37, Mrpl38, Mrpl39, Mrpl4, Mrpl40,
Mrpl41, Mrpl42, Mrpl43, Mrpl44, Mrpl45, Mrpl46, Mrpl47, Mrpl48, Mrpl49, Mrpl50, Mrpl51, Mrpl52, Mrpl53, Mrpl54, Mrpl55, Mrpl57, Mrpl58, Mrpl9, Mrps10, Mrps11, Mrps12, Mrps14, Mrps15, Mrps16, Mrps17,
Mrps18a, Mrps18b, Mrps18c, Mrps2, Mrps21, Mrps22, Mrps23, Mrps24, Mrps25, Mrps26, Mrps27, Mrps28, Mrps30, Mrps31, Mrps33, Mrps34, Mrps35, Mrps5, Mrps6, Mrps7, Mrps9, Mrrf, Mrs2, Mrtfa, Mrtfb,
Mrto4, Ms4a1, Ms4a19, Ms4a3, Ms4a4a, Ms4a4b, Ms4a4c, Ms4a4d, Ms4a6c, Ms4a7, Msantd1, Msantd2, Msantd3, Msc, Msh2, Msh3, Msh4, Msh5, Msh6, Msi2, Msl1, Msl2, Msl3, Msl3l2, Msmo1,
Msn, Msrb1, Msrb2, Msrb3, Mst1, Mst1r, Msto1, Msx3, Mt-Cyb, Mt1, Mt2, Mt3, Mta1, Mta2, Mta3, Mtap, Mtarc2, Mtbp, Mtch1, Mtch2, Mtcl1, Mtcl2, Mtcl3, Mtco1, Mtco2,
Mtcp1, Mtdh, Mterf1a, Mterf1b, Mterf2, Mterf3, Mterf4, Mtf1, Mtf2, Mtfmt, Mtfp1, Mtfr1, Mtfr1l, Mtfr2, Mtg1, Mtg2, Mthfd1, Mthfd1l, Mthfd2, Mthfd2l, Mthfr, Mthfs, Mthfsd, Mthfsl, Mtif2,
Mtif3, Mtln, Mtm1, Mtmr1, Mtmr10, Mtmr11, Mtmr12, Mtmr14, Mtmr2, Mtmr3, Mtmr4, Mtmr6, Mtmr7, Mtmr9, Mtnap1, Mtnd1, Mtnd2, Mtnd3, Mtnd4, Mtnd4l, Mtnd5, Mtnd6, Mtnr1a, Mto1, Mtor,
Mtpap, Mtpn, Mtr, Mtres1, Mtrex, Mtrf1, Mtrf1l, Mtrr, Mtss1, Mtss2, Mttp, Mturn, Mtus1, Mtus2, Mtx1, Mtx2, Mtx3, Muc1, Muc17, Muc2, Mul1, Mus81, Mutyh, Mvb12a, Mvb12b,
Mvd, Mvk, Mvp, Mx1, Mx2, Mxd1, Mxd3, Mxd4, Mxi1, Mxra7, Mxra8, Myadm, Myadml2, Myb, Mybbp1a, Mybl2, Mybpc2, Mybpc3, Myc, Mycbp, Mycbp2, Mycl, Mycn, Myd88, Mydgf,
Myef2, Myg1, Myh10, Myh11, Myh14, Myh4, Myh7b, Myh9, Myl12a, Myl12b, Myl4, Myl6, Myl6b, Myl9, Mylip, Mylk, Mylk4, Mylpf, Mymk, Mymx, Mynn, Myo10, Myo15a, Myo15b, Myo18a,
Myo19, Myo1a, Myo1b, Myo1c, Myo1d, Myo1e, Myo1f, Myo1g, Myo1h, Myo3a, Myo3b, Myo5a, Myo5b, Myo5c, Myo6, Myo7a, Myo7b, Myo9a, Myo9b, Myocd, Myof, Myom3, Myorg, Myot, Mypop,
Myrf, Myrip, Mysm1, Myt1, Myt1l, Myzap, Mzb1, Mzf1, Mzt1, Mzt2, N4bp1, N4bp2, N4bp2l1, N4bp2l2, N4bp3, Naa10, Naa11, Naa12, Naa15, Naa16, Naa20, Naa25, Naa30, Naa35, Naa38,
Naa40, Naa50, Naa60, Naaa, Nab1, Nab2, Nabp1, Nabp2, Naca, Nacad, Nacc1, Nacc2, Nadk, Nadk2, Nadsyn1, Nae1, Naf1, Naga, Nagk, Naglu, Nagpa, Nags, Naif1, Naip2, Naip5,
Naip6, Nampt, Nanog, Nanos1, Nanp, Nans, Nap1l1, Nap1l4, Napa, Napb, Napepld, Napg, Naprt, Napsa, Narf, Nars1, Nars2, Nasp, Nat10, Nat14, Nat2, Nat3, Nat8f1, Nat8f4, Nat8f7,
Nat9, Natd1, Nav1, Nav2, Nav3, Naxd, Naxe, Nbas, Nbdy, Nbea, Nbeal1, Nbeal2, Nbl1, Nbn, Nbr1, Ncald, Ncam1, Ncam2, Ncan, Ncapd2, Ncapg, Ncapg2, Ncaph, Ncaph2, Ncbp1,
Ncbp2, Ncbp2as2, Ncbp3, Ncdn, Nceh1, Ncf1, Ncf2, Ncf4, Nck1, Nck2, Nckap1, Nckap1l, Nckap5l, Nckipsd, Ncln, Ncmap, Ncoa1, Ncoa2, Ncoa4, Ncoa5, Ncoa6, Ncoa7, Ncor2, Ncs1, Ncstn,
Ndc1, Ndc80, Nde1, Ndel1, Ndfip1, Ndfip2, Ndn, Ndnf, Ndor1, Ndrg1, Ndrg2, Ndrg3, Ndrg4, Ndst1, Ndst3, Ndufa1, Ndufa10, Ndufa11, Ndufa12, Ndufa13, Ndufa2, Ndufa3, Ndufa5, Ndufa6, Ndufa7,
Ndufa8, Ndufa9, Ndufab1, Ndufaf1, Ndufaf2, Ndufaf3, Ndufaf4, Ndufaf5, Ndufaf6, Ndufaf7, Ndufaf8, Ndufb10, Ndufb11, Ndufb11b, Ndufb2, Ndufb3, Ndufb4, Ndufb5, Ndufb6, Ndufb7, Ndufb8, Ndufb9, Ndufc1, Ndufc2, Ndufs1,
Ndufs2, Ndufs3, Ndufs4, Ndufs5, Ndufs6, Ndufs7, Ndufs8, Ndufv1, Ndufv2, Ndufv3, Neb, Nebl, Necab1, Necab2, Necab3, Necap1, Necap2, Nectin1, Nectin2, Nectin3, Nectin4, Nedd1, Nedd4, Nedd4l, Nedd8,
Nedd9, Nefh, Nefl, Nefm, Negr1, Neil1, Neil2, Neil3, Nek1, Nek11, Nek2, Nek3, Nek4, Nek5, Nek6, Nek7, Nek8, Nek9, Nelfa, Nelfb, Nelfcd, Nelfe, Nell2, Nemf, Nemp1,
Nemp2, Nenf, Nes, Net1, Neto1, Neu1, Neu2, Neu3, Neurl1a, Neurl2, Neurl3, Neurl4, Neurod1, Neurod4, Neurog1, Neurog3, Nexn, Nf1, Nf2, Nfam1, Nfasc, Nfat5, Nfatc2, Nfatc2ip, Nfatc3,
Nfe2l1, Nfe2l2, Nfe2l3, Nfia, Nfib, Nfic, Nfil3, Nfix, Nfkb1, Nfkb2, Nfkbia, Nfkbib, Nfkbid, Nfkbie, Nfkbil1, Nfkbiz, Nfrkb, Nfs1, Nfu1, Nfx1, Nfxl1, Nfya, Nfyb, Nfyc, Ngdn,
Ngef, Ngly1, Ngrn, Nhej1, Nherf1, Nherf2, Nhlrc1, Nhlrc2, Nhlrc3, Nhp2, Nhs, Nhsl1, Nhsl2, Niban1, Niban2, Niban3, Nicn1, Nicol1, Nid2, Nif3l1, Nifk, Nim1k, Nin, Ninj1, Ninj2,
Ninl, Nip7, Nipa2, Nipal1, Nipal2, Nipal3, Nipal4, Nipbl, Nipsnap1, Nipsnap2, Nipsnap3a, Nipsnap3b, Nisch, Nit1, Nit2, Nkain1, Nkain2, Nkain4, Nkap, Nkapd1, Nkapl, Nkd1, Nkd2, Nkg7, Nkiras1,
Nkiras2, Nkpd1, Nkrf, Nktr, Nkx1-1, Nkx1-2, Nkx2-5, Nkx2-6, Nkx3-1, Nkx3-2, Nkx6-1, Nle1, Nlgn1, Nlgn2, Nlgn3, Nlk, Nln, Nlrc3, Nlrc4, Nlrc5, Nlrp10, Nlrp12, Nlrp1a, Nlrp1b, Nlrp3,
Nlrp4a, Nlrp4f, Nlrp6, Nlrx1, Nmb, Nmbr, Nmd3, Nme1, Nme2, Nme3, Nme4, Nme5, Nme6, Nme7, Nme8, Nme9, Nmi, Nmnat1, Nmnat2, Nmnat3, Nmral1, Nmrk1, Nmt1, Nmt2, Nnat,
Nnmt, Nnt, Noa1, Noazfp, Nob1, Nobox, Noc2l, Noc3l, Noc4l, Noct, Nod1, Nod2, Nodal, Nog, Nol10, Nol11, Nol12, Nol3, Nol4, Nol4l, Nol6, Nol7, Nol8, Nol9, Nolc1,
Nom1, Nomo1, Nono, Nop10, Nop14, Nop16, Nop2, Nop53, Nop56, Nop58, Nop9, Nopchap1, Nos1, Nos1ap, Nos2, Nos3, Nosip, Notch1, Notch3, Notch4, Noto, Notum, Nova1, Nova2, Nox1,
Nox4, Noxa1, Noxo1, Npas2, Npas4, Npat, Npb, Npbwr1, Npc1, Npc2, Npcd, Npdc1, Npepl1, Npepps, Npff, Npffr1, Npffr2, Nphp1, Nphp3, Nphp4, Nphs1, Nphs2, Npl, Nploc4, Npm1,
Npm3, Npnt, Nppa, Nppb, Nppc, Npr1, Npr2, Npr3, Nprl2, Nprl3, Nptn, Nptx2, Nptxr, Npw, Npy, Npy1r, Npy4r, Nqo1, Nqo2, Nr0b1, Nr1d1, Nr1d2, Nr1h2, Nr1h3, Nr1i2,
Nr2c1, Nr2c2, Nr2c2ap, Nr2e1, Nr2f1, Nr2f6, Nr3c2, Nr4a1, Nr4a2, Nr4a3, Nr5a1, Nr5a2, Nr6a1, Nradd, Nrarp, Nras, Nrbf2, Nrbp1, Nrdc, Nrde2, Nrep, Nrf1, Nrg1, Nrg2, Nrg4,
Nrgn, Nrip1, Nrip3, Nrm, Nrn1l, Nrp1, Nrp2, Nrros, Nrsn1, Nrtn, Nrxn1, Nrxn2, Nrxn3, Nsa2, Nscme3l, Nsd1, Nsd2, Nsd3, Nsdhl, Nsf, Nsfl1c, Nsg2, Nsl1, Nsmaf, Nsmce1,
Nsmce2, Nsmce3, Nsmce4a, Nsmf, Nsrp1, Nsun2, Nsun3, Nsun4, Nsun5, Nsun6, Nsun7, Nt5c, Nt5c1a, Nt5c2, Nt5c3, Nt5c3b, Nt5dc1, Nt5dc3, Nt5e, Nt5el, Nt5m, Ntan1, Ntaq1, Ntf3, Ntf5,
Nthl1, Ntm, Ntmt1, Ntn1, Ntn3, Ntn4, Ntn5, Ntng1, Ntng2, Ntpcr, Ntrk1, Ntrk2, Nuak1, Nuak2, Nub1, Nubp1, Nubp2, Nubpl, Nucb1, Nucb2, Nucks1, Nucleolin, Nudc, Nudcd1, Nudcd2,
Nudcd3, Nudt1, Nudt12, Nudt13, Nudt16, Nudt16l1, Nudt17, Nudt18, Nudt19, Nudt2, Nudt21, Nudt22, Nudt3, Nudt4, Nudt5, Nudt6, Nudt7, Nudt8, Nudt9, Nuf2, Nufip1, Nufip2, Nuggc, Numa1, Numb,
Numbl, Nup107, Nup133, Nup153, Nup155, Nup160, Nup188, Nup205, Nup210, Nup210l, Nup214, Nup35, Nup37, Nup42, Nup43, Nup50, Nup54, Nup58, Nup62cl, Nup85, Nup88, Nup93, Nupr2, Nus1, Nusap1,
Nutf2, Nutm1, Nvl, Nwd1, Nwd2, Nxf1, Nxn, Nxnl2, Nxpe2, Nxpe3, Nxph1, Nxph3, Nxph4, Nxt1, Nxt2, Nyap1, Nyap2, Oacyl, Oaf, Oard1, Oas1a, Oas1b, Oas1c, Oas1d, Oas1f,
Oas2, Oas3, Oasl1, Oasl2, Oat, Oaz1, Oaz2, Obi1, Obsl1, Ocel1, Ociad1, Ociad2, Ocln, Ocrl, Odad1, Odad3, Odad4, Odc1, Odf2, Odf2l, Odr4, Ofd1, Oga, Ogdh, Ogdhl,
Ogfod1, Ogfod2, Ogfod3, Ogfr, Ogfrl1, Ogg1, Ogt, Oip5, Oit3, Ola1, Olfm1, Olfm3, Olfml1, Olfml2a, Olfml2b, Olfml3, Olfr64, Olig2, Olig3, Olr1, Oma1, Omg, Onecut1, Onecut2, Onecut3,
Oosp1, Opa1, Opa3, Ophn1, Oplah, Opn3, Opn4, Oprd1, Oprl1, Oprm1, Optn, Or10aa1, Or10ab4, Or10ah1-ps1, Or10d4c, Or10k2, Or10q1b, Or11a4, Or12d17, Or12j3, Or13c25, Or13c9, Or2f1b, Or2h15, Or2l5,
Or2t47, Or51b4, Or51h1, Or52b2, Or52b4i, Or52h2, Or52n4, Or5a3, Or5d35, Or6b6, Or6d12, Or6z7, Or7c70, Or8b1, Or8g19, Or8u8, Orai1, Orai2, Orai3, Orc1, Orc2, Orc3, Orc4, Orc5, Orc6,
Orm2, Orm3, Ormdl1, Ormdl2, Ormdl3, Os9, Osbp, Osbp2, Osbpl10, Osbpl11, Osbpl1a, Osbpl2, Osbpl3, Osbpl5, Osbpl6, Osbpl7, Osbpl8, Osbpl9, Oscar, Oscp1, Oser1, Osgep, Osgepl1, Osgin1, Osgin2,
Osm, Osr2, Ost4, Ostc, Ostf1, Ostm1, Otogl, Otop1, Otop2, Otos, Otub1, Otub2, Otud1, Otud3, Otud4, Otud5, Otud6b, Otud7a, Otud7b, Otulin, Otulinl, Otx1, Ovca2, Ovol1, Oxa1l,
Oxct1, Oxld1, Oxnad1, Oxr1, Oxsm, Oxsr1, P2rx1, P2rx2, P2rx3, P2rx4, P2rx5, P2rx6, P2rx7, P2ry1, P2ry10, P2ry12, P2ry13, P2ry14, P2ry2, P2ry6, P3h1, P3h3, P3h4, P4ha1, P4ha2,
P4hb, P4htm, Pa2g4, Pabir1, Pabir2, Pabpc1, Pabpc1l, Pabpc4, Pabpn1, Pacc1, Pacrg, Pacrgl, Pacs1, Pacs2, Pacsin1, Pacsin2, Pacsin3, Padi2, Padi3, Padi4, Padi6, Paf1, Pafah1b1, Pafah1b2, Pafah1b3,
Pafah2, Pag1, Pagr1a, Pagr1b, Paics, Paip1, Paip2, Paip2b, Pak1, Pak1ip1, Pak2, Pak3, Pak4, Pak5, Pak6, Pakap, Palb2, Pald1, Palld, Palm, Palm3, Pals1, Pals2, Pam, Pam16,
Pamr1, Pan2, Pan3, Pank1, Pank2, Pank3, Pank4, Panx1, Panx2, Paox, Papln, Papola, Papolb, Papolg, Papss1, Paqr3, Paqr4, Paqr5, Paqr6, Paqr7, Paqr8, Pard3, Pard3b, Pard6a, Pard6b,
Pard6g, Parg, Park7, Parl, Parm1, Parn, Parp10, Parp11, Parp12, Parp14, Parp16, Parp2, Parp3, Parp4, Parp6, Parp8, Parp9, Parpbp, Pars2, Parva, Parvg, Pask, Pate2, Patj, Patl1,
Patz1, Pawr, Pax2, Pax5, Pax6, Pax9, Paxbp1, Paxip1, Paxx, Pbdc1, Pbk, Pbld1, Pbld2, Pbrm1, Pbx1, Pbx2, Pbx3, Pbx4, Pbxip1, Pcbd1, Pcbd2, Pcbp1, Pcbp2, Pcbp3, Pcbp4,
Pcca, Pccb, Pcdh1, Pcdh12, Pcdh15, Pcdh18, Pcdh19, Pcdh7, Pcdh8, Pcdh9, Pcdha1, Pcdha10, Pcdha11, Pcdha12, Pcdha2, Pcdha3, Pcdha4, Pcdha5, Pcdha6, Pcdha7, Pcdha8, Pcdha9, Pcdhac1, Pcdhac2, Pcdhb10,
Pcdhb11, Pcdhb12, Pcdhb13, Pcdhb14, Pcdhb15, Pcdhb16, Pcdhb18, Pcdhb19, Pcdhb2, Pcdhb20, Pcdhb21, Pcdhb22, Pcdhb3, Pcdhb4, Pcdhb5, Pcdhb6, Pcdhb7, Pcdhb8, Pcdhb9, Pcdhga1, Pcdhga10, Pcdhga11, Pcdhga12, Pcdhga2, Pcdhga3,
Pcdhga4, Pcdhga5, Pcdhga6, Pcdhga7, Pcdhga8, Pcdhga9, Pcdhgb1, Pcdhgb2, Pcdhgb4, Pcdhgb5, Pcdhgb6, Pcdhgb7, Pcdhgc3, Pcdhgc4, Pced1a, Pced1b, Pcf11, Pcgf1, Pcgf2, Pcgf3, Pcgf5, Pcgf6, Pcid2, Pcif1, Pck2,
Pclaf, Pclo, Pcm1, Pcmt1, Pcmtd1, Pcmtd2, Pcna, Pcnp, Pcnt, Pcnx1, Pcnx2, Pcnx3, Pcnx4, Pcolce, Pcolce2, Pcp2, Pcp4, Pcp4l1, Pcsk1n, Pcsk4, Pcsk5, Pcsk6, Pcsk7, Pctp, Pcx,
Pcyox1, Pcyox1l, Pcyt1a, Pcyt2, Pdap1, Pdcd1, Pdcd10, Pdcd11, Pdcd2, Pdcd2l, Pdcd4, Pdcd5, Pdcd6, Pdcd6ip, Pdcd7, Pdcl, Pdcl3, Pde10a, Pde11a, Pde12, Pde1b, Pde1c, Pde3b, Pde4a, Pde4b

Transcription factor: Isx (intestine specific homeobox)
